Organism: Homo sapiens
Source: miEAA, GO Annotations indirect mature

microRNAs (108):
- hsa-miR-4513
- hsa-miR-301a-3p
- hsa-miR-3127-3p
- hsa-miR-892c-3p
- hsa-miR-5009-3p
- hsa-miR-452-5p
- hsa-miR-4539
- hsa-miR-298
- hsa-miR-513c-3p
- hsa-miR-26b-5p
- hsa-miR-6832-5p
- hsa-miR-4784
- hsa-miR-378a-5p
- hsa-let-7e-5p
- hsa-miR-4271
- hsa-miR-2113
- hsa-miR-4439
- hsa-miR-4724-5p
- hsa-miR-103b
- hsa-miR-302e
- hsa-miR-302a-3p
- hsa-miR-6864-5p
- hsa-miR-4676-3p
- hsa-miR-6855-3p
- hsa-miR-372-3p
- hsa-miR-4708-3p
- hsa-miR-6811-3p
- hsa-miR-3689b-5p
- hsa-miR-16-1-3p
- hsa-miR-320a-3p
- hsa-miR-548p
- hsa-miR-302d-3p
- hsa-miR-4524a-3p
- hsa-miR-4696
- hsa-miR-876-3p
- hsa-miR-3179
- hsa-miR-6807-5p
- hsa-miR-3689f
- hsa-miR-3689e
- hsa-miR-6857-3p
- hsa-miR-3174
- hsa-miR-548e-5p
- hsa-miR-513a-3p
- hsa-miR-4765
- hsa-miR-1208
- hsa-miR-590-3p
- hsa-miR-4295
- hsa-miR-6514-3p
- hsa-miR-1236-5p
- hsa-miR-125a-3p
- hsa-miR-6882-3p
- hsa-miR-4267
- hsa-miR-373-3p
- hsa-miR-7515
- hsa-miR-323a-5p
- hsa-miR-302b-3p
- hsa-miR-6826-3p
- hsa-miR-4689
- hsa-miR-520b-3p
- hsa-miR-4735-5p
- hsa-miR-4725-3p
- hsa-miR-130a-3p
- hsa-miR-326
- hsa-miR-6845-3p
- hsa-miR-4746-5p
- hsa-miR-520a-3p
- hsa-miR-3136-5p
- hsa-miR-3606-3p
- hsa-miR-130b-3p
- hsa-miR-5692a
- hsa-miR-302c-3p
- hsa-miR-519a-3p
- hsa-miR-301b-3p
- hsa-miR-7855-5p
- hsa-miR-6821-3p
- hsa-miR-1292-3p
- hsa-miR-144-5p
- hsa-miR-6783-5p
- hsa-miR-6858-5p
- hsa-miR-519b-3p
- hsa-miR-890
- hsa-miR-6756-3p
- hsa-miR-3150b-3p
- hsa-miR-411-5p
- hsa-miR-4775
- hsa-miR-6832-3p
- hsa-miR-6828-5p
- hsa-miR-2355-5p
- hsa-miR-4433b-3p
- hsa-miR-134-5p
- hsa-miR-3689a-5p
- hsa-miR-4790-3p
- hsa-miR-520c-3p
- hsa-miR-3666
- hsa-miR-22-3p
- hsa-miR-5010-3p
- hsa-miR-454-3p
- hsa-miR-520d-3p
- hsa-miR-4446-5p
- hsa-miR-6780b-5p
- hsa-miR-6790-3p
- hsa-miR-3118
- hsa-miR-519c-3p
- hsa-miR-4710
- hsa-miR-5586-5p
- hsa-miR-214-5p
- hsa-miR-4524b-3p
- hsa-miR-520e-3p

microRNA set: phosphatidylinositol N-acetylglucosaminyltransferase activity (GO:0017176)
